GO term: viral transcription
Species: Homo sapiens
Database: Gene Ontology annotations
Description: The process by which a viral genome, or part of a viral genome, is transcribed within the host cell.
Identifier: GO:0019083
Parent terms: is a viral process; part of viral gene expression
Child terms with annotated genes: early viral transcription (2); late viral transcription (4); DNA-templated viral transcription (1)
Aspect: biological process
Evidence codes: IDA direct assay; IMP mutant phenotype

Genes annotated directly (1):
- GTF2B (general transcription factor IIB): involved in, IMP (has input UniProtKB:P17473) PMID:14644612; IDA PMID:24441171

Further genes annotated to more specific terms (5):
USF1 DHX9 USF2 CCNT2 MON1B
